Compounds and their targets, Probes & Drugs
Organism: Homo sapiens

p-Dimethylaminobenzaldehyde: CYP2A6 (biochemical pActivity 5.8); CYP2A13 (biochemical pActivity 5.48)
PD243574: CYP2A6 (biochemical pActivity 5.82)
PD242314: CYP2A6 (biochemical pActivity 5.99)
PD229505: CYP2A6 (biochemical pActivity 6.17)
BENDAZOL: CYP2B1 (biochemical pActivity 4.04); AMPC (biochemical pActivity 4.4); GAA (biochemical pActivity 4.3)
PD011793: CYP2B1 (biochemical pActivity 4.09)
N-4-Hydroxyphenyl-maleimide: CYP2B1 (biochemical pActivity 4.62); CYP1A1 (biochemical pActivity 4.87)
PD017592: CYP2B1 (biochemical pActivity 4.92); CYP2B6 (biochemical pActivity 5.92)
PD194480: CYP2B1 (biochemical pActivity 6.85); CYP1A2 (biochemical pActivity 7.52); CYP2B4 (inhibitor; covalent)
N-Methylcarbazole: CYP2B4 (biochemical pActivity 4.64); CYP2B1 (biochemical pActivity 5.28); GPR3 (cellular pActivity 4.4)
PD195190: CYP2B4 (inhibitor; covalent)
PD246457: CYP2B6 (biochemical pActivity 4.15); CYP2A6 (biochemical pActivity 4.74); CYP2E1 (biochemical pActivity 5.28)
Hydroxybupropion: CYP2B6 (biochemical pActivity 4.72)
ERα degrader-2: CYP2B6 (biochemical pActivity 4.72); CYP2C8 (biochemical pActivity 5.04); ESR1 (cellular pActivity 8.64)
PD218320: CYP2B6 (biochemical pActivity 4.96); CAMC (biochemical pActivity 5.82)
Ceapin-A7: CYP2B6 (biochemical pActivity 5.13); CYP2C8 (biochemical pActivity 6.02)
compound 9 [PMID: 11606127]: CYP2C18 (inhibitor; biochemical pActivity 5.52); CYP2C8 (biochemical pActivity 4.52); CYP2C9 (biochemical pActivity 4.1)
PF-06840003: CYP2C19 (biochemical pActivity 4.11); ABCG2 (cellular pActivity 4.18); IDO1 (inhibitor; biochemical pActivity 6.82; cellular pActivity 6.22)
OTB-658: CYP2C19 (biochemical pActivity 4.32); MAOA (cellular pActivity 4.35); MAOB (cellular pActivity 5.5)
PD197077: CYP2C19 (biochemical pActivity 4.4)
WAY-646435: CYP2C19 (biochemical pActivity 4.45); MAPT (biochemical pActivity 4.9)
PD226617: CYP2C19 (biochemical pActivity 4.55); CYP3A4 (biochemical pActivity 6.65); ALDH1A1 (biochemical pActivity 4.4)
PD231641: CYP2C19 (biochemical pActivity 4.6); AMPC (biochemical pActivity 5.9); ALDH1A1 (biochemical pActivity 7.65)
CD73-IN-5: CYP2C19 (biochemical pActivity 4.61); NT5E (biochemical pActivity 7.92; cellular pActivity 7.72)
PD229846: CYP2C19 (biochemical pActivity 4.64); CYP3A4 (biochemical pActivity 5.85); ADORA2A (cellular pActivity 6.66)
WAY-642744: CYP2C19 (biochemical pActivity 4.65); CYP2C9 (biochemical pActivity 4.95); CYP1A2 (biochemical pActivity 4.9)
PD005568: CYP2C19 (biochemical pActivity 4.7); CYP2C9 (biochemical pActivity 5.0); CYP2C18 (biochemical pActivity 4.92)
CMB-087229: CYP2C19 (biochemical pActivity 4.7); SOD1 (cellular pActivity 7.17)
JNJ-55308942: CYP2C19 (biochemical pActivity 4.72); P2RX7 (biochemical pActivity 8.32; cellular pActivity 8.14)
PD132522: CYP2C19 (biochemical pActivity 4.8)
Carbobenzoxyproline: CYP2C19 (biochemical pActivity 4.8); CYP1A2 (biochemical pActivity 5.4); RECQL (biochemical pActivity 4.6)
PD227735: CYP2C19 (biochemical pActivity 4.85); CYP2C9 (biochemical pActivity 4.4); CYP1A2 (biochemical pActivity 5.35)
PD217580: CYP2C19 (biochemical pActivity 4.85); CYP2C9 (biochemical pActivity 5.35); AKR1C3 (biochemical pActivity 5.21)
BIS(ETHYL)SPERMINE: CYP2C19 (biochemical pActivity 4.9); CYP1A2 (biochemical pActivity 4.5)
PD230450: CYP2C19 (biochemical pActivity 4.9); CYP1A2 (biochemical pActivity 5.4)
PD231644: CYP2C19 (biochemical pActivity 4.95); CYP2C9 (biochemical pActivity 4.5)
JNJ-1802: CYP2C19 (biochemical pActivity 4.99); CYP2C8 (biochemical pActivity 5.13); CYP2C9 (biochemical pActivity 5.43)
Dextramycin: CYP2C19 (biochemical pActivity 5.0); TSHR (biochemical pActivity 5.1)
WAY-351351: CYP2C19 (biochemical pActivity 5.05); AMPC (biochemical pActivity 5.8); CYP1A2 (biochemical pActivity 4.65)
Streptozocin: CYP2C19 (biochemical pActivity 5.1); CYP2D6 (biochemical pActivity 4.7); LEF (biochemical pActivity 4.9)
